# GO0006085 acetyl coa biosynthetic process

Organism: Mus musculus
Source: miEAA, miRWalk GO mature

microRNAs (4):
mmu-miR-181a-5p, mmu-miR-297a-5p, mmu-miR-324-3p, mmu-miR-9-5p
